Organism: Homo sapiens
Source: Enrichr library CCLE Proteomics 2020
Set type: proteins with high abundance in a cell line or tissue by mass spectrometry
Resource: https://portals.broadinstitute.org/ccle

Genes (527):
SERF1A, CTPS2, CYP4F3, SPRED2, CDK3, ERCC6L, DNPH1, CEP97, PIK3R2, TRMT10A, CNKSR1, STARD13, SOD3, ANKRD17, TACC2, ISG15, CDK1, TMEM38B, S100A4, CAPNS1, LRRC47, CEP55, PPP3CA, NT5C3B, SLC6A14,
GJB2, ZZEF1, SHPK, SKOR1, MTMR2, GTF2B, TBCEL, RALBP1, TXNL1, FER1L6, PPP6R2, CXorf38, TTF2, RFX5, DBR1, LIN52, RASAL1, RNF14, CCDC126, UBALD1, HOOK3, CTSO, HINT3, ARPC1A, THUMPD3,
RAD17, DOCK7, HERC6, LDHB, EEIG1, AFG2B, FHIP2A, PYGM, UBQLN1, OGFR, CEP43, RPS6KA1, LPIN1, IPO8, PAPSS1, PPP1R14B, MND1, PBK, LYSMD1, TTC14, SRF, PPP2R5C, NEK7, ALKBH5, SAYSD1,
HOMER2, SELENBP1, ABI2, IFT25, BCR, ATG12, CREBBP, RPA3, HEXIM2, PHRF1, DIP2A, MAP1S, FPGT, FTO, LDHD, ARAF, SOS1, ATN1, ANKRD36, SPAST, ENOPH1, CEP350, GOT1, RNF4, FBXO30,
AK1, SPRR1A, SESTD1, CINP, MAPK1, IPO13, CCDC60, TENT5C, SKP1, RELCH, COX7A2, ACO2, GTF2A2, ANKRD28, ANKRD18B, TNFSF15, CAPN1, S100A6, USP8, HAUS8, SEPTIN11, MAPK8, HEBP2, ARFGAP3, STK24,
PLAG1, CD7, VPS37A, NECAP1, MAPRE3, SENP7, LOXL4, TAB1, TP53BP2, MIER3, GINS4, PRKAB2, PPP2CA, MDH1, AFG2A, WTIP, TPD52L1, APEX2, SMAD9, ARHGAP1, XRN1, MKRN1, CBLB, EIF4E3, SLC30A9,
CAND2, TENT4A, ABRACL, LTA4H, DBNDD1, CHUK, RPL12, TRIM31, CMPK2, RAF1, CDH5, MUC19, ADO, TARS3, ELP1, USP47, ZNF689, ISCA1, MAGEA3, RPA1, GSK3A, STX7, NTRK2, CYLD, FAM120B,
GAPVD1, PRPSAP1, MT-CO2, BDH2, HDDC2, OAS3, CCSAP, METRNL, OVCA2, PACSIN1, FN3KRP, ALK, USP5, LIN54, PHF10, PPP1R1B, SNX3, CNOT4, SH3KBP1, ABLIM1, CDKN2D, FOXP4, SH3GLB1, SREBF1, TRIM21,
DCTN4, IFIT2, UBE2B, IFIH1, COX6A1, PKM, HTT, ANXA11, MMAA, ARFIP1, PARP10, NAA25, BORCS5, KATNAL2, KLHDC10, RFK, LZTR1, SEPTIN8, IDE, NUDT11, FER, WRAP73, TMEM102, SLC43A2, NFKB1,
ZFYVE19, NUDT2, TRAF6, TSC22D4, TNKS2, CES3, HSH2D, PIAS2, DAP, RPP38, TUBG1, RPS27A, FERRY3, AGFG2, EPHB3, KLHDC7B, EPHB4, SLK, C3, SORBS1, PITX1, ALKBH4, AKT2, DHX58, GLRX3,
AP4M1, CRK, SNX16, HERC5, ARHGAP18, ASF1A, COXFA4, RNF135, CRYL1, UBE3A, DCPH1, FBXL4, ETNK1, CKS2, PSMC3IP, S100P, CCL5, FAM133A, PDSS2, HECTD3, ARHGAP35, MYL9, KLC2, KLHL22, PTPN18,
HMG20B, PXYLP1, ANKIB1, CUEDC1, PPP2R5B, PAMR1, KLC1, CDKN2C, DPYSL2, PCBD1, METTL6, TRPV4, MYO7A, LARP1B, TBC1D8B, TESC, UBA3, HMGN5, FAM89B, GNB1L, ETV6, UNC13B, EZR, TOM1, NHLRC2,
NQO2, SIAH1, NAE1, PTAR1, CUL3, SLAIN1, LYSMD2, PHLPP1, GNPDA2, MAPK10, UBA1, SNCB, DNHD1, GSTCD, SCYL2, SUPT7L, MAP2K4, LGALSL, DCAKD, CACNA1A, SETMAR, ABLIM2, DNAJC25, WDR41, TPPP3,
PANK4, MPC2, CRADD, ZDHHC23, GPN3, DTX2, CAPZA2, DHX32, CNNM1, MED23, TMEM163, FBXO3, AGL, SLX4, TLL1, RPL22L1, DCTN6, COX20, PSCA, FGFBP1, SIK3, DHFR, TERF2IP, CUL5, MAST4,
TICAM1, PTPRN2, GBP5, TSC1, GMPR, BLTP3B, RAVER2, NCOA7, NFKB2, KCNN4, PER2, UBR3, KIAA0040, BTD, CHMP2B, TOB2, R3HCC1, GTPBP1, PEX7, VPS29, ZXDC, PIP5K1C, RC3H2, TAB2, DHFR2,
SENP8, LRRC57, ARL2BP, PAG1, PPP3R1, TXNRD3, NBEA, UCKL1, C4orf33, RIMOC1, SBNO1, SNCG, ITFG2, ULBP2, KIAA0753, B3GNT9, DNAJB9, YTHDC2, INPP1, SLC25A40, TUBGCP2, PTPA, NUDT15, VPS4B, USP16,
CHMP7, MTRF1L, KIAA0232, CCDC117, ELMO2, IFIT1, PXDN, SMAD1, PIK3CA, SEPTIN2, UBE2E3, BPNT1, ENPP4, VCX3B, HYCC2, PTBP1, NUDT12, PPP1R7, LRP6, NCK2, COBLL1, IFIT5, SNAP29, CUL2, KIF5B,
GINS2, MYPOP, ORC6, MUC5AC, PHACTR2, LRBA, ENTPD2, UBE2H, SCRN2, FOXO3, POLR3GL, STS, PPP2R2B, APPL1, PRPF18, MT-ATP6, CDR2L, STXBP5, CKAP5, SASH1, RCHY1, CDK6, PPP3R2, PKLR, ARPP19,
APLF, PREP, RABL6, CDK16, SMAD5, ACVR2A, GPN1, SLC66A2, SLAIN2, AKT1, MAP2K3, PARK7, PRXL2B, FHIP1A, PHF13, HTRA3, PPP2CB, GMNN, PTPN11, KANK1, MAEL, SIK2, GCHFR, TTC39A, CEP192,
PPP3CB, MISO1, ALDH1L1, BPIFB1, RPA2, ACYP2, VGLL4, PPP2R2A, NARS1, TRAPPC1, UBE2F, ATG16L1, ZNG1A, TRPS1, SCARA3, WASH6P, NPAS2, SH3RF1, PTS, AK5, MIA2, SEC23IP, BCL10, PCMT1, AP1S3,
PRDX2, MUC5B, GBP2, EXOC8, SGSM2, PACSIN2, FBXO2, WDR4, ZNF397, ASPHD2, WDR13, BRCC3, TRAPPC14, MTRES1, COG6, WASHC3, BRF2, MACC1, TNRC6C, ROGDI, PLSCR3, THAP4, GTF3C6, SUOX, CCDC186,
NAA16, SETBP1

Set: SNUC2A LARGE INTESTINE TenPx17
